Organism: Homo sapiens
Source: Harmonizome dataset DisGeNET Gene-Disease Associations
Set type: disease
Association: gene-disease associations curated from genetic association studies
Measurement: genetic association by data aggregation from genome-wide association and other genetic association studies

Genes (11):
ARID1B, BPTF, GRIA3, LAMA1, MSTO1, MTOR, POGZ, PTCH1, PURA, SHANK3, TAF1

Gene set: Severe Expressive Language Delay
Link: https://www.disgenet.org/browser/0/1/0/C1851085
